# midbrain-hindbrain boundary initiation

Organism: Mus musculus
Source: Gene Ontology annotations
Aspect: biological process
Evidence codes: IMP mutant phenotype

The regionalization process that gives rise to the midbrain-hindbrain boundary. The midbrain-hindbrain domain of the embryonic brain is comprised of the mesencephalic vesicle and the first rhombencephalic vesicle at early somitogenesis stages. An organizing center at the boundary patterns the midbrain and hindbrain primordia of the neural plate.

Genes annotated directly (1):
- Ssbp3 (single-stranded DNA binding protein 3): involved in, IMP PMID:15857913

Identifier: GO:0021547
Synonyms: MHB biosynthesis; MHB formation; midbrain-hindbrain boundary biosynthesis; midbrain-hindbrain boundary formation
Parent terms: is a regionalization; is a formation of anatomical boundary; part of neural plate anterior/posterior regionalization; part of midbrain-hindbrain boundary development
